Organism: Homo sapiens
Source: miEAA, miRTarBase mature

microRNAs (37):
hsa-miR-6499-5p, hsa-miR-6895-3p, hsa-miR-4302, hsa-miR-6777-3p, hsa-miR-335-5p, hsa-miR-6848-3p, hsa-miR-558, hsa-miR-6781-5p, hsa-miR-4276, hsa-miR-30e-3p, hsa-miR-6887-5p, hsa-miR-4723-5p, hsa-miR-6132, hsa-miR-181d-3p, hsa-miR-6845-3p, hsa-miR-7111-5p, hsa-miR-4632-3p, hsa-miR-6722-3p, hsa-miR-6836-5p, hsa-miR-1976, hsa-miR-3175, hsa-miR-1909-3p, hsa-miR-128-2-5p, hsa-miR-3189-5p, hsa-miR-30d-3p,
hsa-miR-6870-5p, hsa-miR-5698, hsa-miR-6733-3p, hsa-miR-885-5p, hsa-miR-8085, hsa-miR-6843-3p, hsa-miR-6795-5p, hsa-miR-128-1-5p, hsa-miR-8073, hsa-miR-30a-3p, hsa-miR-221-5p, hsa-miR-6731-5p

microRNA set: TFAP2B
